hillock epithelia, prostate
Homo sapiens, Human Reference Atlas ASCT+B tables

Located in: prostatic urethra
Organ: prostate
References: doi:10.1002/path.5751

Gene markers (3):
- AKR1C1 (aldo-keto reductase family 1 member C1)
- KRT13 (keratin 13)
- LYPD3 (LY6/PLAUR domain containing 3)
